Find me Signal: Apoptotic Cell Attracts Phagocyte
Homo sapiens, Enrichr library Elsevier Pathway Collection

Set type: genes taking part in a curated pathway
Resource: http://www.transgene.ru/disease-pathways/

Genes (17):
ABCA1 ADAM10 ADAM17 AIMP1 ANXA1 CASP3 CASP7 CX3CL1 CX3CR1 CXCL8 CXCR3 ELANE P2RY2 PANX1 RPS19 THBS1 YARS1
